# lung adenocarcinoma

Organism: Rattus norvegicus
Source: Alliance of Genome Resources disease annotations
Evidence codes: IAGP association of genotype and phenotype; IDA direct assay; IEA electronic annotation; IEP expression pattern

A lung non-small cell carcinoma that derives from epithelial cells of glandular origin.

Associated genes (156):
- Abce1: marker via orthology, IEA based on ABCE1 (Hsa)
- Adam28: marker via orthology, IEA based on ADAM28 (Hsa) | implicated via orthology, IEA based on ADAM28 (Hsa)
- Akr1a1: marker via orthology, IEA based on AKR1A1 (Hsa)
- Alx4: implicated via orthology, IEA based on ALX4 (Hsa)
- Ampd1: marker via orthology, IEA based on AMPD1 (Hsa)
- Anapc2: marker via orthology, IEA based on ANAPC2 (Hsa)
- Apoc3: marker via orthology, IEA based on APOC3 (Hsa)
- Atrx: marker via orthology, IEA based on ATRX (Hsa)
- Axin2 (axin 2): implicated via orthology, IEA based on AXIN2 (Hsa)
- Azgp1: marker via orthology, IEA based on AZGP1 (Hsa)
- Bhlhe41: marker via orthology, IEA based on BHLHE41 (Hsa)
- Btk: marker via orthology, IEA based on BTK (Hsa)
- Cadm1: marker, IEP PMID:16814249
- Calr (calreticulin): implicated via orthology, IEA based on CALR (Hsa)
- Cbx5: marker via orthology, IEA based on CBX5 (Hsa)
- Cbx7: marker via orthology, IEA based on CBX7 (Hsa)
- Ccnd1: marker via orthology, IEA based on CCND1 (Hsa) | implicated via orthology, IEA based on CCND1 (Hsa)
- Ccnd2: implicated via orthology, IEA based on CCND2 (Hsa)
- Cd44: marker via orthology, IEA based on CD44 (Hsa)
- Cdc73: marker via orthology, IEA based on CDC73 (Hsa)
- Cdh1: implicated, IDA PMID:16329148
- Cdk4: marker via orthology, IEA based on CDK4 (Hsa)
- Cdk6: marker via orthology, IEA based on CDK6 (Hsa)
- Chd4: implicated via orthology, IEA based on CHD4 (Hsa)
- Chrna3: implicated via orthology, IEA based on CHRNA3 (Hsa) | marker via orthology, IEA based on CHRNA3 (Hsa)
- Chrna5: marker via orthology, IEA based on CHRNA5 (Hsa) | implicated via orthology, IEA based on CHRNA5 (Hsa)
- Chrnb4 (cholinergic receptor nicotinic beta 4 subunit): marker via orthology, IEA based on CHRNB4 (Hsa)
- Clptm1l: implicated via orthology, IEA based on CLPTM1L (Hsa) | marker via orthology, IEA based on CLPTM1L (Hsa)
- Col10a1: marker via orthology, IEA based on COL10A1 (Hsa)
- Col6a5: implicated via orthology, IEA based on COL6A5 (Hsa)
- Csf1r: marker via orthology, IEA based on CSF1R (Hsa)
- Cxcr4: marker via orthology, IEA based on CXCR4 (Hsa)
- Cyp24a1: marker via orthology, IEA based on CYP24A1 (Hsa) | implicated via orthology, IEA based on CYP24A1 (Hsa)
- Dnmt3b: implicated via orthology, IEA based on DNMT3B (Hsa)
- Dpt: marker via orthology, IEA based on DPT (Hsa)
- Dusp26: marker via orthology, IEA based on DUSP26 (Hsa)
- E2f1: marker via orthology, IEA based on E2F1 (Hsa)
- E2f3 (E2F transcription factor 3): marker via orthology, IEA based on E2F3 (Hsa)
- Eef2: marker via orthology, IEA based on EEF2 (Hsa)
- Eef2k: marker via orthology, IEA based on EEF2K (Hsa)
- Egf: implicated via orthology, IEA based on EGF (Hsa)
- Egfr: implicated via orthology, IEA based on EGFR (Hsa)
- Ehf: marker via orthology, IEA based on EHF (Hsa)
- Ehmt2: marker via orthology, IEA based on EHMT2 (Hsa)
- Emsy: marker via orthology, IEA based on EMSY (Hsa)
- Emx2: marker via orthology, IEA based on EMX2 (Hsa)
- Erbb2: implicated via orthology, IEA based on ERBB2 (Hsa)
- Erbb3: implicated via orthology, IEA based on ERBB3 (Hsa)
- Erbb4: implicated via orthology, IEA based on ERBB4 (Hsa)
- Ercc6: marker via orthology, IEA based on ERCC6 (Hsa)
- Ergic3: marker via orthology, IEA based on ERGIC3 (Hsa)
- Esco2: implicated via orthology, IEA based on ESCO2 (Hsa)
- Esco2-ps2: implicated via orthology, IEA based on ESCO2 (Hsa)
- Ezh2: marker via orthology, IEA based on EZH2 (Hsa)
- Fas (Fas cell surface death receptor): marker via orthology, IEA based on FAS (Hsa)
- Fes: implicated via orthology, IEA based on FES (Hsa)
- Fgf9: marker via orthology, IEA based on FGF9 (Hsa)
- Fgfr4: implicated via orthology, IEA based on FGFR4 (Hsa)
- Foxa1: marker via orthology, IEA based on FOXA1 (Hsa)
- Foxp1: marker, IEP PMID:16023287
- Fubp1: marker via orthology, IEA based on FUBP1 (Hsa)
- Fut2: implicated via orthology, IEA based on FUT2 (Hsa)
- Fut8: marker via orthology, IEA based on FUT8 (Hsa)
- Gjb2: implicated, IDA PMID:16637067
- Gpx3: marker via orthology, IEA based on GPX3 (Hsa)
- Gsdma: marker via orthology, IEA based on GSDMA (Hsa)
- Gsdmc: marker via orthology, IEA based on GSDMC (Hsa)
- Gsdmd: marker via orthology, IEA based on GSDMD (Hsa)
- Gsdme: marker via orthology, IEA based on GSDME (Hsa)
- Hoxb7: marker via orthology, IEA based on HOXB7 (Hsa)
- Hsp90b1: marker via orthology, IEA based on HSP90B1 (Hsa)
- Htra1: implicated via orthology, IEA based on HTRA1 (Hsa)
- Idh1: marker via orthology, IEA based on IDH1 (Hsa)
- Idh2 (isocitrate dehydrogenase (NADP(+)) 2): marker via orthology, IEA based on IDH2 (Hsa)
- Igf2r: implicated, IAGP PMID:12503077
- Ikzf1: marker via orthology, IEA based on IKZF1 (Hsa)
- Il1r2: marker via orthology, IEA based on IL1R2 (Hsa)
- Iqsec1: implicated via orthology, IEA based on IQSEC1 (Hsa)
- Itgad: marker via orthology, IEA based on ITGAD (Hsa)
- Jak2 (Janus kinase 2): implicated via orthology, IEA based on JAK2 (Hsa)
- Jmjd6: marker via orthology, IEA based on JMJD6 (Hsa)
- Jun: marker via orthology, IEA based on JUN (Hsa)
- Kmt2c: marker via orthology, IEA based on KMT2C (Hsa) | implicated via orthology, IEA based on KMT2C (Hsa)
- Kras: implicated via orthology, IEA based on KRAS (Hsa)
- Lect2: implicated via orthology, IEA based on LECT2 (Hsa)
- Lrp1b: implicated via orthology, IEA based on LRP1B (Hsa)
- Map2k1: marker via orthology, IEA based on MAP2K1 (Hsa)
- Map2k7: implicated via orthology, IEA based on MAP2K7 (Hsa)
- Map4k4: implicated via orthology, IEA based on MAP4K4 (Hsa) | marker via orthology, IEA based on MAP4K4 (Hsa)
- Mcl1: implicated via orthology, IEA based on MCL1 (Hsa) | marker via orthology, IEA based on MCL1 (Hsa)
- Mier3: implicated via orthology, IEA based on MIER3 (Hsa)
- Mill1: marker via orthology, IEA based on MICA (Hsa)
- Mir127: implicated via orthology, IEA based on MIR127 (Hsa)
- Mir154: marker via orthology, IEA based on MIR154 (Hsa)
- Mir193b: marker via orthology, IEA based on MIR193B (Hsa)
- Mir20a: marker via orthology, IEA based on MIR20A (Hsa)
- Mir21: marker via orthology, IEA based on MIR21 (Hsa)
- Mir31: marker via orthology, IEA based on MIR31 (Hsa)
- Mki67: marker via orthology, IEA based on MKI67 (Hsa)
- Msh2: implicated via orthology, IEA based on MSH2 (Hsa)
- Muc1: marker via orthology, IEA based on MUC1 (Hsa)
- Muc4: marker via orthology, IEA based on MUC4 (Hsa)
- Myc: implicated via orthology, IEA based on MYC (Hsa)
- Nell2: marker via orthology, IEA based on NELL2 (Hsa)
- Nuf2: marker via orthology, IEA based on NUF2 (Hsa)
- Pdcd1: marker via orthology, IEA based on PDCD1 (Hsa)
- Pik3r1: marker via orthology, IEA based on PIK3R1 (Hsa)
- Plcg1: marker via orthology, IEA based on PLCG1 (Hsa)
- Plod2: marker via orthology, IEA based on PLOD2 (Hsa)
- Pou6f1: marker via orthology, IEA based on POU6F1 (Hsa)
- Pramef12: marker via orthology, IEA based on PRAME (Hsa)
- Pramex1: marker via orthology, IEA based on PRAME (Hsa)
- Prdm1: implicated via orthology, IEA based on PRDM1 (Hsa)
- Prnp: marker via orthology, IEA based on PRNP (Hsa)
- Ptch1 (patched 1): implicated via orthology, IEA based on PTCH1 (Hsa)
- Ptpn13: marker via orthology, IEA based on PTPN13 (Hsa) | implicated via orthology, IEA based on PTPN13 (Hsa)
- Ptprb: marker via orthology, IEA based on PTPRB (Hsa)
- Ptprj: implicated via orthology, IEA based on PTPRJ (Hsa)
- Rarb: implicated via orthology, IEA based on RARB (Hsa)
- Rbm10: marker via orthology, IEA based on RBM10 (Hsa)
- Runx1: marker via orthology, IEA based on RUNX1 (Hsa)
- Sdc1 (syndecan 1): marker via orthology, IEA based on SDC1 (Hsa)
- Serpina3a: marker via orthology, IEA based on SERPINA3 (Hsa)
- Serpina3c: marker via orthology, IEA based on SERPINA3 (Hsa)
- Serpina3j: marker via orthology, IEA based on SERPINA3 (Hsa)
- Serpina3l: marker via orthology, IEA based on SERPINA3 (Hsa)
- Serpina3m: marker via orthology, IEA based on SERPINA3 (Hsa)
- Serpina3n: marker via orthology, IEA based on SERPINA3 (Hsa)
- Setd2: implicated via orthology, IEA based on SETD2 (Hsa)
- Slc1a5: marker via orthology, IEA based on SLC1A5 (Hsa)
- Slc22a18: marker via orthology, IEA based on SLC67A1 (Hsa)
- Slc3a2: marker via orthology, IEA based on SLC3A2 (Hsa)
- Slc7a5: marker via orthology, IEA based on SLC7A5 (Hsa)
- Snrpb: marker via orthology, IEA based on SNRPB (Hsa)
- Snrpe: marker via orthology, IEA based on SNRPE (Hsa)
- Snrpel1: marker via orthology, IEA based on SNRPE (Hsa)
- Snrpepl2: marker via orthology, IEA based on SNRPE (Hsa)
- Sox30: marker via orthology, IEA based on SOX30 (Hsa)
- Sox4: marker via orthology, IEA based on SOX4 (Hsa)
- Spop: marker via orthology, IEA based on SPOP (Hsa) | implicated via orthology, IEA based on SPOP (Hsa)
- Src: marker via orthology, IEA based on SRC (Hsa)
- Srsf1: marker via orthology, IEA based on SRSF1 (Hsa)
- Srsf2 (serine and arginine rich splicing factor 2): marker via orthology, IEA based on SRSF2 (Hsa)
- Sult1a1: implicated via orthology, IEA based on SULT1A1 (Hsa)
- Syt13: marker via orthology, IEA based on SYT13 (Hsa)
- Tert: implicated via orthology, IEA based on TERT (Hsa)
- Timp3 (TIMP metallopeptidase inhibitor 3): marker via orthology, IEA based on TIMP3 (Hsa)
- Tns1: marker via orthology, IEA based on TNS1 (Hsa)
- Top2a (DNA topoisomerase II alpha): marker via orthology, IEA based on TOP2A (Hsa)
- Traf4: marker via orthology, IEA based on TRAF4 (Hsa)
- Ubr5: implicated via orthology, IEA based on UBR5 (Hsa)
- Wrap53: marker via orthology, IEA based on WRAP53 (Hsa)
- Xpc: marker via orthology, IEA based on XPC (Hsa)
- Xpo1: marker via orthology, IEA based on XPO1 (Hsa)
- Xrcc1: implicated via orthology, IEA based on XRCC1 (Hsa)
- Zfhx3: implicated via orthology, IEA based on ZFHX3 (Hsa)

Further genes annotated to more specific terms (4):
- Dnmt1 (DNA methyltransferase 1)
- Egr1 (early growth response 1)
- Gstp1 (glutathione S-transferase pi 1)
- Tp53 (tumor protein p53)

Identifier: DOID:3910
Synonyms: adenocarcinoma of lung; bronchogenic lung adenocarcinoma; LUAD; nonsmall cell adenocarcinoma; non-small cell lung adenocarcinoma; PADC
Parent terms: is a adenocarcinoma; is a lung non-small cell carcinoma
Child terms with annotated genes: bronchiolo-alveolar adenocarcinoma (8)
